YEATS4
Homo sapiens, miEAA, NPInter mature

microRNAs (15):
- hsa-miR-1224-3p
- hsa-miR-141-3p
- hsa-miR-146a-3p
- hsa-miR-146b-3p
- hsa-miR-148a-3p
- hsa-miR-218-1-3p
- hsa-miR-30a-3p
- hsa-miR-30d-3p
- hsa-miR-30e-3p
- hsa-miR-421
- hsa-miR-4310
- hsa-miR-4326
- hsa-miR-4328
- hsa-miR-494-3p
- hsa-miR-499a-3p
